# positive regulation of histone H3-K9 methylation (GO:0051574)

Organism: Mus musculus
Source: miEAA, GO Annotations indirect mature

microRNAs (1):
mmu-miR-34a-5p
